# gga-miR-2954

Organism: Gallus gallus
Source: miRDB v6.0
Method: targets predicted by MirTarget, scored from 50 to 100; a score above 80 is most likely real

Predicted targets, score 80 to 90 (46):
- ACO1 (aconitase 1, soluble)
- ARRDC3 (arrestin domain containing 3)
- BNC2 (basonuclin 2)
- BRD10 (bromodomain containing 10)
- CADNL (neural-cadherin-like)
- CD274 (CD274 molecule)
- CORO2A (coronin 2A)
- DAPK1 (death-associated protein kinase 1)
- DMRT3 (doublesex and mab-3 related transcription factor 3)
- DMXL1 (Dmx like 1)
- EIF4A2 (eukaryotic translation initiation factor 4A2)
- EPC1 (enhancer of polycomb homolog 1)
- ERMP1 (endoplasmic reticulum metallopeptidase 1)
- FAT4 (FAT atypical cadherin 4)
- FOXE1 (forkhead box E1 (thyroid transcription factor 2))
- GATAD2A (GATA zinc finger domain containing 2A)
- GREB1 (growth regulating estrogen receptor binding 1)
- IGSF9B (immunoglobulin superfamily member 9B)
- ISL1 (ISL LIM homeobox 1)
- KIAA1328 (KIAA1328)
- LRRC2 (leucine rich repeat containing 2)
- LRRC49 (leucine rich repeat containing 49)
- LYSMD3 (LysM domain containing 3)
- MAN2A1 (mannosidase alpha class 2A member 1)
- MAP1B (microtubule associated protein 1B)
- MARVELD2 (MARVEL domain containing 2)
- MCC (mutated in colorectal cancers)
- NEXMIF (neurite extension and migration factor)
- NNT (nicotinamide nucleotide transhydrogenase)
- PAIP1 (poly(A) binding protein interacting protein 1)
- PCGF3 (polycomb group ring finger 3)
- PSD3 (pleckstrin and Sec7 domain containing 3)
- RGMB (repulsive guidance molecule family member b)
- RIC1 (RIC1 homolog, RAB6A GEF complex partner 1)
- SEC11C (SEC11 homolog C, signal peptidase complex subunit)
- SEMA4D (semaphorin 4D)
- SGF29 (SAGA complex associated factor 29)
- SLC25A46 (solute carrier family 25 member 46)
- SSBP2 (single stranded DNA binding protein 2)
- SYK (spleen associated tyrosine kinase)
- TLE4 (transducin like enhancer of split 4)
- TNPO1 (transportin 1)
- UBQLN4 (ubiquilin 4)
- VCAN (versican)
- ZCCHC6 (zinc finger CCHC-type containing 6)
- ZFYVE16 (zinc finger FYVE-type containing 16)

Predicted targets, score 90 to 100 (21):
ALPK2 CAST CRKL DNAJC25 ELOVL7 HMGCS1 KANK1 NLN PDE4D PGM5 PLK2 RNF180 SETBP1 SLC12A2 SMC6 TEK TJP2 TLE1 WDR7 YY2 ZBTB5

Transcript models since retired from RefSeq, score 80 or more (55):
XM_001233410, XM_003641130, XM_004937253, XM_004943311, XM_004949280, XM_004949281, XM_004949282, XM_004949283, XM_004949285, XM_004949286, XM_015277301, XM_015277387, XM_015277554, XM_015277555, XM_015277592, XM_015280065, XM_015280066, XM_015280140, XM_015280152, XM_015280154, XM_015280157, XM_015280165, XM_015280166, XM_015280167, XM_015280168,
XM_015280169, XM_015280175, XM_015280177, XM_015280178, XM_015280179, XM_015280180, XM_015280182, XM_015280187, XM_015280203, XM_015280234, XM_015280235, XM_015280242, XM_015280245, XM_015280246, XM_015280247, XM_015280412, XM_015280438, XM_015280443, XM_015280444, XM_015280445, XM_015280446, XM_015280448, XM_015280450, XM_015280584, XM_015280586,
XM_015280667, XM_015280708, XM_015291368, XM_015291623, XM_015300041
